RELA
Homo sapiens, Harmonizome dataset JASPAR Predicted Human Transcription Factor Targets 2025

v-rel avian reticuloendotheliosis viral oncogene homolog A. NF-kappa-B is a ubiquitous transcription factor involved in several biological processes. It is held in the cytoplasm in an inactive state by specific inhibitors. Upon degradation of the inhibitor, NF-kappa-B moves to the nucleus and activates transcription of specific genes. NF-kappa-B is composed of NFKB1 or NFKB2 bound to either REL, RELA, or RELB. The most abundant form of NF-kappa-B is NFKB1 complexed with the product of this gene, RELA. Four transcript variants encoding different isoforms have been found for this gene. [provided by RefSeq, Sep 2011] (NCBI Entrez Gene Database, 5970)

Link: https://ncbi.nlm.nih.gov/gene/5970
Set type: transcription factor
Association: target gene-transcription factor associations predicted using known transcription factor binding site motifs
Measurement: association by computational motif search

Genes (2500):
ASMTL H4C15 CD99 H3C7 POTEJ SLC39A13-AS1 PEAK3 PPAN-P2RY11 SYNGAP1 POTEM LINC02762 ATP6V1C2 KLHL17 NOC2L NOTCH2NLB MARK2 DAAM2-AS1 KRABD3 CXCR5 KCTD11 KREMEN2 CCM2L DARS1 RELB ASF1B
LHFPL3 SAA2 CREB1 STXBP3 BUB3 CHD4 MCAM POTEH POTEA PDZD2 RPL15 ATP1A4 SLC26A8 PLPPR3 LGALS7B GPHRA SEPSECS SPAG17 FRMD4B CSF3 EGF GSDMD EXTL2 SLC30A7 CACTIN
SERPINB7 NOCT CIC AGBL2 ZNF354B THSD7B PLEK RPP25L ADGRF3 NDRG2 ARHGEF3 ALPK3 GALNT18 PPP2R3B TELO2 DEFB4A CCL28 AKT1S1 TBC1D1 TXNL1 ANKLE2 S100A8 BST2 ASRGL1 NOSIP
IGF2BP1 TANK TMEM184C RBFOX3 CXCL3 AMZ2 RIPK2 KIF3B HSP90B1 DMXL2 OPN1MW3 TSPAN32 TRIM28 AK1 PIKFYVE CDH17 FBF1 NOM1 RBP5 CHMP4B SPATA22 ANXA8L1 RBMY1D SAA2-SAA4 FAM234B
SNRPD2 CLIC6 DNAJB2 CDK14 RIC8B RASSF9 FSCB NUDT8 KIAA1614 HTR1A TAMALIN H3C13 RBM14-RBM4 PMF1-BGLAP TYW5 TTF2 SLC39A2 MAIP1 ALKBH5 ZNF555 LAMA4 DAGLB KDELR2 PLCXD1 LRIF1
P2RY8 ACD SLC6A20 NFKBIA SENP1 ZNF221 CXCL2 MTRF1L H2BC5 ATP5MC1 NCAPG2 NFAT5 MEGF8 STXBP5 CNTNAP5 SGPP2 PNMA5 MSH5 FOXP4 JAKMIP3 SIX5 SMIM44 CTXN3 DSC3 NOL11
TRIM31 TSPAN15 EBI3 ACTN1 LGALS12 PCDH18 CCR6 PCDH7 BOLA2B CILK1 CXCR3 VTA1 ADAMTS2 ZNF587 SELENOH TXN2 FCF1 AREL1 SUPT16H LRRC37B LRP12 ESAM B4GALT6 CXCL10 KIFC3
ARHGAP24 MAPK11 PIK3R2 MYD88 FREM2 PDHX RPL31 B3GALNT1 SNAP47 GRID2 NSUN6 SCO2 ARL5B ASZ1 CYREN NKIRAS1 MEFV MAP4K5 ZNF776 LSG1 CHST2 ARPC4-TTLL3 USP50 ECSCR TMEM95
KRTAP23-1 MVB12A IL7 RUSC2 SLC6A14 SESN2 ATP12A PP2D1 USP48 TENT5B PATL2 DOCK9 B4GALT5 FXYD7 ZNF480 MRPL24 LGI4 ZNF205 PCDHA4 EXOC3L4 ARL13B TLL2 MGME1 USP24 ZNF865
SLC22A24 IFT80 HYAL3 NAA80 CKS1B ZNF563 HPCAL4 SHC1 LRRC8C UBXN8 DESI2 C1QTNF1 ERVH48-1 NBPF10 FAM114A1 GPX6 FAM237A DOCK8 P2RX2 CRHR1 RUFY1 ARHGEF10L LILRB5 TNFRSF13B PPP1R15B
POTEB3 BRIP1 ZFP42 PRKCSH SLC8A3 ACAN SMG7 TCAIM SGK3 SON MSGN1 TMBIM6 PARD3 SH3GL2 CHD8 GTF2IRD2B TAOK1 VGLL2 MAN2C1 RPL6 BPTF UPF3B KRTAP12-4 MOGAT3 DIS3L2
PITRM1 MPZ KLKB1 TRPV2 NANOS3 FMNL3 RNF113B CASZ1 SOHLH1 UTP3 ACVR2B NAT16 CCZ1B NKX2-1 VAPA GALNT15 ZNF318 MMP23B ARHGEF40 ZCCHC10 GART PCED1A BANF2 TLDC2 TSC22D4
GATA4 PIH1D2 EIF3L NLRP3 RUNX3 PRR23D2 ABRAXAS2 HLA-DQB2 KLRG1 ZNF766 ETV3 IDH1 COL6A2 SAP30L MCM7 EBAG9 GPR35 IRF2-DT PCDH10 GP1BA LMNB1 MAPRE2 FBXO46 NAALADL1 CST5
PLOD2 THSD1 NPTX1 GSTM5 RAB43 NKAPD1 EEF1A2 CYP2R1 OSMR TRIM49B TRIM49C IFI35 TNKS2 SND1 RRM1 KRT4 APOE LONP1 TIPE3 CHRNA6 SV2B RNF31 PPP2R5D MRPL34 MYO16
ZBTB33 MKNK2 NXT1 POMK TOPBP1 CHERP SOAT1 SERPINB11 PABPC5 EPPK1 MBD3L2 APLF HACE1 MRPS22 LCLAT1 MKRN2 MYB SMOX CD40 SMIM38 TIMM21 DOCK1 BTBD19 PLXNA1 TMEM190
NBPF8 SLFN12 RDH16 BCL10 VCAN TM4SF1 SLAMF8 HPS3 TNFRSF10B ANO9 NCAPG XPNPEP1 NLK IZUMO1 CYGB PEX11B ZFP36L1 NR3C1 REG3A DPP3 SREK1IP1 GARS1 ABI1 COX19 DCANP1
CLEC12B ARL6IP5 TOX4 SVOPL SHISA9 CASP4 PRKACG NRN1 L3MBTL4 POFUT3 CPEB4 ROCK2 SERINC4 TDRD10 CYP19A1 CHAC2 SFMBT2 TUBA4A METAP1 FOXN4 LTB4R2 GASK1A OR2I1 KRT18 RXRA
TNFSF18 OLA1 ARHGAP9 CREB3L4 PINLYP WNT1 PTGIR TRAF1 HDHD2 HEBP1 STK24 CEP135 PPM1A IGSF1 MS4A7 OGDH MS4A14 VSTM2B SLC6A4 CEACAM4 TMEM106A TCF15 ZNF34 ZNF613 ARPC1A
PPM1N STARD3 SLC38A3 HS3ST2 RORA RANBP2 SPMIP4 DENND1A FGF16 VCAM1 FGF6 PTGFRN STAM ZNF578 ZYX DDTL STH LRRC3 GAA IL22RA1 TBX22 LIPG CREB3L1 PLPP4 NCOA3
CHRNA2 IL10 B2M FYCO1 IPO5 ETS2 CD80 NLRP11 GMNN ASPSCR1 SIRT1 CFHR1 FPR1 FRMD7 OR2T3 SLCO4A1 SCYGR2 ITGA5 PTCH1 RPL7A GLRX3 TTLL10 CCDC57 MMP12 TNFRSF9
ZNF880 MED22 TM6SF2 BICD1 ZNF577 SLC12A9 KCND1 GM2A DLGAP3 ZNF33B CAMTA1 PLET1 MGAT5 ICAM1 PFKFB3 MAGED4 KRT23 METRNL GGT7 CEACAM8 POLR1F TEDC1 CYBC1 GGA1 ZSCAN10
MYF5 NMD3 ATP2A2 MINPP1 EDDM3A FSCN3 TNFAIP1 LILRB2 PDZD11 VPS18 LRRC8B GPR75 IFT20 SPRR3 RILPL2 PPID WDR7 CPA2 PTPN3 NAP1L3 OSER1 RBX1 SGMS2 KRTAP4-6 MSI2
PTMA SIX1 AUNIP FAM133A STX1A PIP4P2 PALM2AKAP2 YBEY KLK14 GRK7 ZNF135 ISLR2 NUDT19 DNAJC3 SLC25A15 CALCB PEPD UACA MCM3AP PLEKHA3 PLPP6 TERB1 NPY2R GTF2H4 PROS1
CCDC181 NREP CNTNAP1 B4GALT1 ETV7 FAM89A NDUFA1 RNF168 SEC23B NANOS1 P2RY2 TRIM63 UBXN7 CAPRIN1 ERO1B HJV H2AC11 SMIM30 PRAMEF7 RBMXL1 LSR TMEM88 VWC2L PSTK CD63
BATF LRG1 THAP3 MRPL41 SF3B3 SUB1 HOXC8 ZNF630 COG4 NBPF14 SFTPA1 KYAT3 TAF11L7 FAM151A ZC3H12C PRDM5 PVR SEC14L1 CR1L CCL18 HPX ZNF543 DDX60 ABCG1 ZNF654
MMP9 NCAPH ZNF763 TPCN2 STOML2 ACVRL1 RPS6KA2 HCST APTX ZNF43 NUDT6 ARHGAP36 LTBP1 CCDC13 EID2 MRPL32 ENKUR ZNF226 ERGIC1 BAIAP2L2 FASN PHGDH PTGES2 MT2A DHRS4L2
SLC7A8 SIL1 ZNF697 CSMD3 ARHGAP33 CCDC149 ISOC2 FAM171A1 PSME4 ACYP2 PNMA6E PSMD13 SLC38A1 EPCAM FAM219A ENTPD5 PRDM4 DPEP3 YTHDF2 MAGEA9B TTC32 NRG4 IRX1 PVALB SCAF1
SIRT3 GYPC ATP1B1 NUDT5 PEX16 ZNF280A F5 ASB8 EIF4H PSPN NIBAN1 RIPOR3 TMEM266 FAAP20 TMSB15C PPP1R13B YBX2 HSPA1L FAM187A EFCAB5 RFPL1 ABCG2 LLGL1 ZP4 CYP7B1
ADAM23 SELENBP1 TENM3 ETV4 CTPS2 SLC16A2 TSGA13 NANOS2 YES1 ARHGAP6 TOE1 MLANA CEP85L POU2AF3 FAM90A17 FAM90A16 FAM90A9 FAM90A8 FAM90A18 LMX1B C4B PSG8 CRISPLD2 RPS29 UTP14C
FAM163A COL22A1 GPNMB CHIA RARRES1 SLC39A13 VPS26A SPNS1 MNS1 CC2D2A C4A RAB19 PLIN3 CHAMP1 ZSCAN5B SPSB3 SGSM1 CCDC102A WASHC3 SELENOM DIAPH2 MYCBP2 PRSS57 PDGFRB FUT1
ASCL3 OPHN1 POLR1A RRM2B GNPNAT1 FBLIM1 NFKBIL1 CYB561D1 PLIN4 SEMA6C LAX1 GPBP1L1 AANAT GNE INHA GAL3ST3 EVC2 KIF26B MAGEC2 ATF6 PTGER4 SLC39A4 MLLT11 SLC9A3 PLG
RBIS UBA1 FERMT2 KLK2 WWC2 HELB WNT5B TET3 RDH13 DNAAF3 NPRL2 PALD1 ZBTB48 ZNF660 CYP2A13 USP25 FAM186B PSME2 NPIPB7 TMEM42 MINDY4 ITGAX CCP110 CLEC18A ZNF598
SNCG VHL CKAP4 KLHL6 MT1F MAGEA10 RARRES2 KLHL22 UTP18 GRM7 DHTKD1 DCTPP1 RNASE1 NPW CCNE2 UBE2C TNFSF13 GABRA5 AIFM3 IRF8 KDM4A TMEM170A SPATA21 ARMC9 ESCO2
TKFC AK7 PDE4D YJU2 CFAP96 IL18RAP ZNF80 PCDHGA7 RBAK-RBAKDN ABHD3 LAG3 ST8SIA2 SENP7 PLXNA2 STRA8 MED12 LIMA1 RAX BTC NCSTN TXLNA LYSMD1 GPATCH4 GKN1 CNTN3
CADM1 MYO5B ZNF335 SERINC5 HHATL CST1 ARHGAP21 SLC27A6 SLC19A3 MMP28 UBE2V2 SMIM10L2B MYBPC1 CASP5 SRSF3 PTPRE MICOS10 BUB1B-PAK6 AOPEP INTS10 IL33R ABL1 NAA20 EXTL1 CDC50B
SMG5 IL18R1 PBX2 SMAD4 LIMD1 TMEM79 BRS3 ARHGEF11 RRAD COX7A1 FAM43B SLC11A2 FIZ1 CSF1 GPX3 UBE2L5 SNX33 HM13 ITM2C EDN3 OR51F2 JAM2 UPP1 CIZ1 RNF138
RPL3L GSTM1 FCGR2A MCF2L2 ACTA2 RAB6D GLIPR2 ZIM3 GADD45B SLCO6A1 DNAH2 GJB7 EML6 FOLR2 TRIO CCDC17 PDE4C CCNYL1B IL3RA NUTM1 CCDC9 NDUFAF1 SDHD CEACAM21 SERHL2
TIMM8B STX5 MTAP GDNF MBD3L5 STAU2 CHPF2 NOP10 PCCA OTUD3 BORCS7 ADA2 TENT4A FBXO15 HPGDS POLR3B EVX1 NPIPB15 NFATC2IP INTS6 MYO1H METAP2 PROC TCERG1L LOC112694756
KIFC1 ANKRD54 SERPINA4 SERPINA5 DNAJB1 PCBD2 CATSPERD ACTMAP CCDC191 RUMY3 ACKR4 VTCN1 MPST POLR2G ING4 SLC25A2 FPGT-TNNI3K TRIM6-TRIM34 CCKAR ZNF589 SLC35E2B RPS24 HOOK3 POC1B-GALNT4 POLRMT
FCRL5 PKMYT1 CFAP70 OOSP2 C1QA BACC1 GLT8D1 INTS12 ZDHHC23 LEPROT LYZL4 SLC15A2 BCAR1 IL38 SLC25A6 STK11 AHSP PLEKHM3 AKT3 KMT5A CFAP119 PRR23A DHX9 NUDT9 COMMD7
PTGES PROKR2 STAT5B SLC2A4 CTSS VPS29 CXCL1 TOP2B DNAJB11 ADTRP PTCHD3 SLC49A4 CTSE CLIC2 ZNF41 TRMT61B PBRM1 CEP15 GYS1 CHD3 SEC24A PI4K2B NAA38 ERVV-2 LRRC37A3
PLA2G4C CNFN OR7G3 ITLN1 GSTP1 MYO1E CXCL6 NBPF12 IL17C TCEAL8 ELAVL1 PALLD LAMTOR2 SPATA17 GDI2 HSD17B4 GPBP1 SFXN1 PPIL6 SH2D3A DNAJB8 MRPL30 PAPOLA FAM240C UNC5B
SCGB1C2 ARL2BP WFDC5 IPO4 FGF17 SYS1 OSGIN1 MTFP1 MEGF10 NMBR PRR33 ZNF670 DCAF16 OTX2 S100A9 NEUROG3 SRF CEP170B CAVIN2 KYAT1 MRPS7 URI1 CANT1 HSD3B7 NUP210L
IL22RA2 GRHPR FBH1 TRIML2 TAAR6 HESX1 ZSCAN2 APPL1 BIN3 ILKAP RAB2B ANKRD16 REL EHHADH NXPH4 SNUPN ZNF441 SLC2A6 MYH6 TEX26 VPS53 ANKRD33B TMEM60 RIMS2 RGS16
FUT8 SAR1B KRTAP13-1 CDRT15 FAM110A ANKK1 MITD1 IKBKE CLNS1A RHOBTB3 SIN3A CCDC124 METTL25B UQCC5 FAM236C MRPL19 DIS3 MYO3B USP32 ZNF774 FBXL13 SLC22A11 RC3H2 SRGAP1 RNF182
MCUR1 H1-1 BPNT1 NEIL2 PEF1 PTH2R VARS2 BCL6B MAEA ZNF212 ANGPTL6 UEVLD PROM2 OR5V1 FOXB1 UBE2H SEMA4C INSYN2B MISFA OTOP3 TAPT1 BMS1 IFNE TSPY10 CLCN1
OR1L3 DCUN1D5 ABHD11 TRNAU1AP STAT1 POLR1H PCSK6 NTN1 MC3R PATL1 POU2AF1 UHRF2 TM7SF3 GEMIN7 MXD1 HOXB9 DIO3 TUBB6 UNC13D LNX1 MAGEB5 MAG RNF103 BEST4 SERPING1
GCSAM BEX2 NICN1 TESC ELP5 RSF1 RAB5B ABHD17C WDR77 GSAP IL23A CLEC16A TMEM71 RGL2 SUCLA2 CLDN9 POLR2M LRIT1 FCSK LNCOG SPDYE14 CEND1 PGPEP1 FGF1 RHBDL3
PCDHGA5 PIK3IP1 GNA15 C1RL NPAS1 VSIG10L ARL6IP6 IPPK ICAM2 MAP4K2 NRSN2 RAMP2 ZFP36L2 HYDIN SHE ARSG CXCL5 CD300A ANKRD18A PARP9 VCPKMT ZNF439 GTF3C3 SNX29 SLAMF9
LENG9 PAFAH2 ST7L NPIPB2 WNT10A RASGRP4 CCDC8 FZD9 LIMS3 TIMP2 AQP10 TNFRSF10D KCNH4 PTPN5 GATM WNT5A PAPSS1 AFG2B ACAD9 EN2 ZBTB26 YME1L1 STK38 COQ7 MICALL1
EPN1 OR6C70 CSRP2 UCK2 TMCO1 SLC9A2 GDF7 TINAG BMPR2 HTR3B RDH5 TUBGCP4 INTS15 ZNF605 COPS4 SOD1 ADAM8 CHFR ZNF737 PPL CNTN2 RIMBP3C HMGN4 TMEM74 SMCR8
TLK2 GNAT2 FFAR4 PSMC1 RIMBP3 GOSR1 ERBB2 AP1B1 IRF3 PANX1 UGT2A3 TMEM233 TOP3A METTL6 OR2T4 CMA1 LINGO3 KIAA0040 DRC2 SLC18A3 AP5Z1 ALS2CL PAGE4 SLC47A1 KIF21B
DYDC1 MZT2B SCAF11 FNDC9 CRABP2 ARIH2 AGR2 ADM5 CASR ADAMTS14 ANKRD42 RSPH3 SLC39A11 LMO4 LRRTM2 FBXL8 OR1I1 ZBTB4 NR1H4 ABCC9 PLEKHG5 CFHR2 ZRANB2 GGT6 SLC25A13
POLR2A SH3D19 GDF6 CNTRL DYNLRB1 CWC25 AHCYL1 LINGO2 GARRE1 FAM90A10 FAM90A19 ACTN3 SH2D1B CYP3A5 FGR NIT2 SLX4IP SH2D4B ZNF540 RGS19 ASAP2 RND1 STAT6 TAF1 TRIM29
PTGDR CCNO TMEM87A ITPA SETD6 CMSS1 DGKH RBMY1B OPRL1 EDEM1 ZNF805 PACS1 PALB2 MCEMP1 RBM34 TRIM67 DGUOK CACNG2 LOC100288966 STARD8 GRIPAP1 HR IFIT1B HS1BP3 PLPPR1
FBL TMEM255A SKA2 AZIN1 SLC25A37 PGR SCD5 CRNKL1 CCDC73 CPA4 HDAC7 SWAP70 MMEL1 LANCL2 DHRS3 CDK18 RDH11 CNN3 RNF103-CHMP3 ARHGEF5 CILP2 SCAND1 CFL2 PPP1R15A PTPRR
CHODL APOBEC3A_B PPM1F PYROXD2 LSM11 LPIN3 SEMA4B YARS1 SGF29 MTARC1 ATP5MGL FAM246C PEX39 H2AB2 AGMO VSNL1 CBLL1 B4GALNT1 EPGN SNW1 OR52K1 PRMT2 HOXD3 HDAC8 TSKU
ALPK1 LAGE3 ARL14 WDFY2 SDHB GLMN NLRP4 FIBCD1 STEAP4 WIZ ZNF341 TRIM45 BRMS1L ZNF180 RAB12 PON3 EHD3 DDIT4L SCG3 PARP2 ZMAT1 CPNE4 CAPN14 TMIE TIFA
NFATC3 HNF1B VSIG8 OR2T5 GK3 ECRG4 GSDMA N4BP2L1 NFKBID KBTBD8 EPHA4 YY1AP1 SFR1 TMBIM4 SCRN3 BTNL3 ARL4A KCNC3 FCN2 TULP4 POU3F3 PRKRA CFAP221 ZNF292 TJAP1
METTL2A TMPRSS13 AP4M1 INPP5A POLH WDR24 XPO5 LYPD6 HES2 VLDLR SPPL2A ATP2A1 DENND6B LMBRD1 GPR75-ASB3 METTL2B ALPK2 CORO1B PID1 SMARCD1 TSG101 PPARD BPGM HRH4 ARL5C
PYDC1 CATSPER1 UBXN1 RNF113A CFTR PRR11 BEST2 USP44 SMPX FTHL17 ZNF528 MAP3K21 TAF11L6 TAF11L3 TAF11L4 CIRSR FTCDNL1 ADRA2B CDPF1 SIGLEC14 STIM2 SNED1 ESYT3 JMJD6 GBA2
GDPD1 ACTR3C IGDCC3 HUNK TMEM213 TMEM167B EMC3 PTCHD4 DENND4C RNF139 EML5 SIGLEC5 UNC13A ZBTB2 ACTL9 VIM PARS2 ITPR1 GPR137 LRRC70 COASY FBXO24 CLOCK ZNF600 VN1R4
SFTPA2 TOGARAM2 VMA22 CADPS2 SUPV3L1 LHX3 AQP11 MAT1A TEAD3 RMDN2 SEC14L2 EVA1A AQP4 S100A11 PHLDA2 ABHD6 ZNF530 RADIL NHS DCAF12 ZNF648 KAT2A DSPP DYRK2 APIP
PRDM15 B3GNT3 MUC22 CD69 KAT5 ANKRD10 OOEP TCF7L1 PRMT8 KLHL32 TAS2R3 CLTA DNAI2 CHRD FBXO44 RARS2 TAGLN2 SOCS6 CSTF2T ANAPC11 MAGI1 ZNF224 CNNM1 CLDN12 STUM
PPP1R26 PSMD11 LHX5 KLC3 CRADD ZYG11A EMILIN1 BCL2L2 TCIRG1 KLHL8 ARHGAP26 EPYC LRRC32 KCNC2 SMARCE1 STMND1 GSTO2 EIF3M NTNG2 SH3YL1 GGH MAFF HOXB3 SPTB BDNF
SPHK1 TP53TG5 BMP5 BFSP2 BFSP1 PLP2 BRINP1 ADAD1 SLC16A8 ZBTB49 KCNB1 ENTHD1 LRRTM4 SERPINA12 PEMT DNAJC5B OAS3 ASPHD1 MTNR1A PTP4A3 MAK16 COL23A1 MOB3B CNOT6 CDSN
RGS22 ST3GAL5 SAMD12 DSTN AP1AR VARS1 CFAP97D1 FAM240A SEC61A2 ZNF839 TTC22 PCNA ELAC2 KCTD10 CHCHD2 NRP2 ITGA11 PRR35 COPS3 CCL15 KRI1 OS9 SPATA6 HDAC9 CABP1
NGF MAGEA11 TESK1 RPRD1A GPR173 PFKFB2 ARSK GRIFIN MPP2 SP2 UBE2O GPRIN3 BIRC2 TDRD9 NDUFA7 DOCK3 CACNA1A AP1M2 ATXN7L2 SLC26A4 RASL10B XPNPEP2 EIF2AK1 PIGG TUBA3C
F8A2 LRR1 PSME3 CDS2 AIMP2 ASB1 DGCR6L TAPBP GOT2 ERBIN ATP5MJ LHFPL6 SKIC3 VMO1 PPP3CA SMPD3 ADAM15 MRGPRF BCL6 COX5B TMEM254 KCTD14 FAM219B DOCK10 GTF3C5
TMEM69 SFSWAP CXCR2 PLBD2 PHLDA3 PEG10 TM9SF2 RABL6 STOX2 POTEB GLTPD2 TRPM8 ZNF827 ZNF311 USH2A PYGL CFAP57 LRRC61 RGPD4 RDH14 OXTR OR2J3 RNF41 AGTPBP1 PDZD7
TRPC4 IMPA1 VWA5B2 TMPRSS11D PVRIG MBD6 ZNF280C CKM CDK6 INAFM1 TBX5 BCKDHA MRC2 ARMC2 KIF5B UBE4B NTM BTBD8 EEF1AKMT4-ECE2 TAF11L12 OR52P1 SYSRN LINC02268 MGA ZNF415
FAM204A OVCA2 SPATA2 CDK11A CDK11B ENOX2 KLF5 ZBTB8A OR14C36 CEBPB CHMP2A MRPS21 GOLT1B ZKSCAN2 PRSS50 NRN1L NAPRT ANKRD1 LRRC34 MIS12 DUS1L SSH2 TMEM132C DNAAF5 MAP2K7
LRRIQ4 CA10 ADAMTSL5 BIRC5 VRK1 RSPO1 ADIPOQ LIPH SLC5A7 CSRP1 EGFLAM MYBL2 RAB15 AMBP TBL1Y COL6A3 PLEKHD1 SLC12A8 TEX261 GRAP RAB3D ZNF609 NUTF2 SEC62 STAT3
QARS1 RTF2 TAF11L13 P3R3URF BBOF1 LNCEGFL7OS UFSP2 B3GAT3 OR4A47 ARHGAP40 CDC42EP2 SPRYD4 SIPA1L2 MARK4 SPRR4 NCOA5 FUOM RBM26 USP35 SAMD3 DROSHA CHRNA1 SCARF2 MROH7 NIT1
FIBIN ITM2A ACVR1 CYP2A7 TTLL11 EBF4 HDLBP ZFP62 CALML5 TIGAR SMIM1 KCNH8 HOXD13 AMELY TECTA HFM1 HARBI1 PMVK ISY1-RAB43 FOXJ3 AURKAIP1 PFDN2 DDOST UNC45B XCL2
ZNF100 GSTM2 DDX42 POPDC1 PLCG1 EGFR CD96 KIAA0232 NR1I3 UROC1 TMEM200A CCR3 PPOX ZNF608 SLC7A14 ELAPOR1 GRK3 LRMDA PJVK SPATA31F1 SPMIP9 PSMB8 RIN1 MRPS5 BCL2L11
CHST13 CD200R1 CGB2 HNRNPK WFDC6 KLHL42 HSPA1A EDN1 SLC13A4 TCEA3 ZNF133 KIAA1549 IL17REL MPZL1 FCN3 FOSB MAPK14 R3HCC1L CSTF2 TP53 RBFOX2 UMAD1 NCK2 NRXN3 ASGR1
TMEM200C CRYGB MISP GPHB5 IRS1 ARSF GPR137C OR6C65 ZFYVE9 LCE1E FGF21 KNDC1 FOXL1 MBL2 SCARA5 TRIM69 MEOX1 CATSPER3 LRIT3 MEX3A SORL1 HID1 SLC35A3 XXYLT1 VSIG4
ZMYM2 ZNF222 CAPN9 ZNF526 TBCE ZNF79 PUM3 CCN2 TARS1 DRC5 SPATA31F3 CNGB1 MTM1 CSNK1A1L HGSNAT INSL6 ZNF653 CSF1R HOXA7 MRPL12 HOPX ZC3HC1 CCDC183 RSPH10B CAMK2B
PRSS8 PTAR1 GP6 FAM8A1 RHPN1 KRTAP5-11 ZNF136 PWWP2A APOO CLPX GNG3 PBXIP1 HS3ST3B1 ZNF821 PXDN IL17B CSNK2A2 TMCO5A ZNF345 RLN1 RLN2 TDRD6 ZNF558 SAMM50 EFNA3
ARHGAP30 MBD3L1 MBD3L4 LRRC52 AIF1L CDC123 ATG9B VANGL2 ACTG1 NPPB P2RY4 HINT2 GNAI3 BCL9L BAZ2A MSRB2 PGRMC1 UBE2E1 PIRT RPS4X CAPN2 ZC3H7B EPRS1 SMIM35 FAM90A3
WNT10B TMUB2 NLGN4X IPMK TMEM185A ANKRD53 SIRPA NCAPH2 ALKBH7 CLEC4M CPA5 CD59 TAC1 PTGES3 PRAMEF12 SYNM EDA2R ARHGAP20 RSAD1 AKR1B10 LRRC47 NPAT KRT15 DBX2 CEP78
ARMCX3 CCDC28B GSK3B ZBED2 HEPACAM GPR174 CTDSP2 SETD5 TSFM IGFBP6 SMIM7 OCM2 LEFTY2 TPM3 ANKZF1 MED15 CHGA RAB1B ATG9A CHRND RPL22L1 LAPTM5 MECP2 ATM CLDN5
CKB TMA16 GHRHR TMEM38A MYOC TRIP12 DAD1 TRMT11 CCND2 CD70 LPIN1 ASB11 SIM1 ALX3 RCAN1 ZNF76 TMEM275 INKA1 STPG3 ALPP VPS13A SORBS1 MRGPRD RAB6A GPR63
SIGLEC10 APOBEC2 TP53I11 MS4A2 TECPR2 ACO2 S100A10 POLE3 NUP160 KRT19 LMF2 ABHD5 PRRX1 LDLRAD4 SYTL3 CD302 SLC38A10 DNAH5 ZNF646 AXIN2 R3HDM2 SMC4 DCHS2 SPON2 TUFT1
LBX2 ENGASE LARP6 SMURF2 WWTR1 ZNF792 TRPV1 SUSD4 FN3KRP NME1 VPS11 LMAN2L ZNF668 SYDE1 TANGO6 PTER MAGEB1 TMEM232 MIA TBX4 OAF NHSL1 NELFCD PTCHD1 CHEK2
IL1R2 PHTF1 FCAMR CINP ANO4 WHRN CCDC190 H2AC19 ACKR5 SPADH CHST6 RFPL4AL1 DLGAP2 KRTAP29-1 RIPK1 MMAB ANAPC1 RFPL4A UBL4A CAMLG PTPN21 EBPL OR2L3 WNT7A CDYL
RPS27 GABRR1 CD244 ZNF620 HSPA1B MXI1 TNF PSMD7 PMM2 CNPY2 OLR1 LRRC42 ENDOU BANK1 CLK3 ZMYND15 ZNF385C TULP1 CHRM4 NDUFAF3 NPEPPS EPS15 ZNF619 PRDX5 DEF6
PRSS27 DHX37 RPP25 WHAMM PTK2 CA13 LCN15 ETFA WDR55 EIF4G1 TRAT1 ZNF232 GIMAP5 CLEC11A CACNA1F PAX4 OSR2 TINAGL1 SLMAP PLAGL1 ATP11A COQ10B MRPL45 MAL2 ZNF780A
ARAP1 TNFRSF14 IL4 ZCCHC13 MS4A13 CNTN1 RAB30 SPIC ZCRB1 AVPR1A GNGT1 TUT7 OR4M2B MPIG6B ITPRID1 SPESP1-NOX5 PTPN11 LPCAT4 RASA4 POC1A GPR61 EIF1B RNF225 LMOD3 NUS1
DUOX1 KIF9 ADGRA3 HCRT PCYOX1L GP2 SLC13A1 ZNF134 ATP6V0A4 MORC3 DEFB113 BATF2 PAOX EPX TK1 RALA PDE8B TSSK1B ST8SIA5 ZNF169 CHRNA10 VCL YIF1A AFMID TTLL8
TDRKH AKR1C1 OLFM4 PLCH1 SLC16A6 TKTL2 GJB4 ZNF37A MRPL54 RASA4B SRP19 OSGIN2 DNASE1L3 SIGLECL1 OR11H4 ZNF850 SYCP1 ERVMER34-1 THPO VASH1 DEFB104A MRPL35 TEX264 ZNF606 CNIH3
CEP162 MEGF11 RIOX1 MARS1 VIRMA PGGHG TAF11L11 PLAAT4 TBC1D3I CHMP1B TPD52L1 TMEM242 OR5B2 WWP1 FERMT3 KBTBD4 RIPPLY1 HLA-DQA2 MAPKAPK5 MUC7 OR5W2 DAB2 SULT2A1 APAF1 HSPA14
NIM1K TFAP2C ZNF365 NEK6 SMYD1 TMEM150B HSF4 IL12A KANK3 LIMS1 ADGRF5 ARMCX5 EXOC6B RNF141 INPP5B CPT2 MICU1 SECISBP2 TECTB SLC22A3 GMPPB TCEAL6 HEPHL1 MSANTD3-TMEFF1 S100A7
ZWILCH PIGP CAMK1D KANTR UNC45A HSD3B1 PRKAB1 CDNF RHOQ XAF1 CCNB1IP1 CSRP3 LILRA6 RNF14 CETN1 ISCA1 DNMT3L DMTF1 GCAT DMKN COPA STON1-GTF2A1L SRGAP2 SMC3 ARMCX5-GPRASP2
OR52K2 CEACAM6 IKBIP TSTD1 HOXC10 ROPN1L UNC93A OTOA MSANTD7 KRTAP2-3 KRTAP2-2 CHMP7 SP140L OR5J2 SPDL1 WDR18 GSTA4 EPHA2 SRSF11 HSCB IL36R ZFPM2 TNR PLA2R1 ATAT1
LRRC40 WDR70 MAPK15 PCYT1B ABCA12 RTN4RL2 EGLN2 HOXD11 LOXL2 CLASP1 ORMDL1 PRPF18 NOXRED1 DHX38 GAD2 CFAP58 ITIH4 FAM169A RNF114 HPGD CCT4 SNX5 LILRB4 PKP3 ZNF669
EPS8L1 NOTO INHBC SNX22 LRP10 TMEM238 MIB1 IL9 ID3 MRPL38 BCDIN3D GPR87 FASLG GATA3 LAMA2 ZNF585B COMMD1 PEA15 NFIX SELENOP KATNIP SLC66A1 TMEM35B SPMAP1 NR1D1
CAMKK1 QPCT SSBP4 AFF2 CRHBP USP12 CHST15 ABCB7 ATAD2 GRTP1 CERS2 LCT PDCD6 RGN GPRC5D SNX15 ETV6 FBXL15 CTPS1 TMEM63C TGFB3 SNX2 CEP152 GJB1 DUSP11
SNX9 ENPEP SACK1D ESRRG SLC33A1 SERPINH1 GJA4 ZMAT4 HYI CHORDC1 WSCD1 SUMO2 UIMC1 ITPRIP COX8A PCDHGC3 SMC5 HEY1 USP1 NTAQ1 POLGARF AFG2A ABI2 MRGPRX3 ARL8A
